Organism: Homo sapiens
Source: Gene Ontology annotations
Aspect: molecular function
Evidence codes: EXP inferred from experiment; IBA biological aspect of ancestor; IEA electronic annotation; IMP mutant phenotype; TAS traceable author statement

Genes annotated directly (2):
- COQ2: enables, EXP PMID:15153069; IMP PMID:16400613; IMP PMID:17374725; TAS; 2 more
- UBIAD1 (UbiA prenyltransferase domain containing 1): enables, IEA

GO term: 4-hydroxybenzoate polyprenyltransferase activity
Catalysis of the reaction: 4-hydroxybenzoate + an all-trans-polyprenyl diphosphate = a 4-hydroxy-3-all-trans-polyprenylbenzoate + diphosphate.
Identifier: GO:0008412
Synonyms: 4-HB polyprenyltransferase activity; para-hydroxybenzoate transferase activity; para-hydroxybenzoate-polyprenyl diphosphate transferase activity; para-hydroxybenzoate:polyprenyltransferase activity; PHB polyprenyl diphosphate transferase activity
Parent terms: is a prenyltransferase activity
